UTSCC30
Homo sapiens, Enrichr library Tissue Protein Expression from ProteomicsDB

Set type: proteins with high abundance in a cell line or tissue by mass spectrometry
Resource: https://www.proteomicsdb.org/

Genes (301):
ABCC13, ACSM3, ACTL6B, ACVR2A, ADCK5, AGPAT2, AGPAT3, AIG1, AKAP8L, ANXA2P2, AOC2, APCDD1L, ARHGEF38, ARL14, ARMCX2, ART5, ASIC3, ATAD3B, ATP6V0A4, AUP1, AURKB, AZI2, BATF2, BAZ1A, BCL2A1,
BEX5, BFAR, BIRC7, BMP3, BUD13, C15orf61, C1orf220, C1QL1, C1QTNF8, C2CD4B, C5orf63, CALHM4, CBX8, CCNB1IP1, CCNE2, CCNJL, CDA, CDCA8, CDK3, CENPP, CER1, CHCHD6, CLK2, CNOT12, COG3,
CORIN, CPLX3, CRLF2, CSTF3, CXCR3, CYP2S1, DCAF4, DDX11, DDX60, DERL2, DGCR6L, DHRS12, DHRS9, DOLK, DOP1B, DUSP5, DYM, DYNLT2B, EARS2, EFNA4, EIF2AK1, EIF2B5, ELOVL6, ENDOD1, ENTPD5,
EPHA7, EPHB6, ERMN, ERMP1, ETV5, EVI2A, EVPLL, EXOC6, FAM167A, FAM8A1, FASTKD5, FLG2, FSIP2, FYN, G6PC3, GABRB1, GATA5, GBA1, GBP6, GGCX, GJB2, GLT8D1, GMDS, GPR137B, GPR160,
GPR174, GPR52, GRK3, GUCA1B, HIP1R, HLA-DQA2, HLA-H, HOXC5, HOXD9, HPGD, HS3ST6, HSD17B2, HSPB9, IFIT5, IL12B, IL20RA, IL5, INTS11, INVS, JAK1, JDP2, KCNA7, KCNMA1, KCNN4, KCNV1,
KCTD19, KIF13A, KIF3B, KLHL13, KLHL2, KRT13, KRT15, KRT4, KRT81, KRT84, KRTCAP2, LCK, LIMA1, LINC00208, LINC00472, LINC02817, LONRF3, LRRC10B, LSM14A, LYG2, MAGEA6, MAGEB6, MAP3K1, MAP3K2, MAP3K4,
MAPK10, MAPKAP1, MARK3, MBOAT1, MCM3, MDS2, MED24, MELK, MIB2, MKX, MLST8, MMS22L, MSMO1, MYO6, NBEAL1, NECAB2, NECAB3, NEFM, NEUROG2, NFKB1, NLRC3, NLRP2, NLRX1, NPAS4, NPPB,
NT5DC2, NUP85, OR14C36, OR2AT4, OR2B2, OR4K13, OR51G2, OR52E4, OR52R1, OR5D14, ORMDL3, PADI6, PAQR7, PARP14, PCDH20, PCDHA11, PCSK4, PDGFA, PET117, PEX13, PIERCE1, PIP5KL1, PITX3, PKP2, PLPP7,
PNPLA3, PNPLA6, PPP1R27, PPP4C, PTAR1, PTGES, PTTG3P, PUM1, RHBDD2, RLN3, RNF123, RNF133, RORC, RRP12, RTN1, RUNX1, SACK1A, SACK1D, SAG, SAMD11, SAMD9, SCG3, SERPINA10, SERPINA12, SERPINB2,
SH2D6, SIK3, SLC16A7, SLC22A23, SLC25A40, SLC35A1, SLC35A2, SLC35E1, SLC35F1, SLC35H1, SLC44A3, SLC45A2, SLC61A1, SLC6A17, SMOX, SMUG1, SNAI2, SNCB, SPATS1, SPZ1, SRD5A3, SRRM3, SRY, STEAP1B, STK39,
STT3B, SUN1, SYCE1L, SYVN1, TANK, TAS2R8, TESK2, TGFBR2, THBD, TLN2, TM2D1, TM9SF2, TMBIM6, TMEM116, TMEM14A, TMEM164, TMEM165, TMEM18, TMEM185B, TMEM229B, TOR4A, TRIM45, TTLL3, TWIST1, UBAC2,
UBE2W, UBE3B, UNC93B1, URB1, USP34, VGLL3, VPS13D, VPS50, VPS53, WDR53, WFS1, WLS, YKT6, YY2, ZFHX3, ZMYND19, ZNF222, ZNF25, ZNF311, ZNF420, ZNF493, ZNF567, ZNF776, ZNF780A, ZNF839,
ZPLD1
